carbon dioxide transport
Gallus gallus, Gene Ontology annotations

The directed movement of carbon dioxide (CO2) into, out of or within a cell, or between cells, by means of some agent such as a transporter or pore.

Identifier: GO:0015670
Parent terms: is a gas transport; is a one-carbon compound transport
Child terms with annotated genes: carbon dioxide transmembrane transport (4)
Aspect: biological process
Evidence codes: IBA biological aspect of ancestor; IEA electronic annotation

Genes annotated directly (3):
- AQP1 (aquaporin 1): involved in, IEA
- AQP5 (aquaporin 5): involved in, IBA; IEA
- RHAG (Rh associated glycoprotein): involved in, IEA

Further genes annotated to more specific terms (2):
RHCG, RHBG
